Disease: retinal macular dystrophy 2
Species: Homo sapiens
Database: Alliance of Genome Resources disease annotations
Description: A retinal macular dystrophy characterized by slowly progressive ''bull's eye'' maculopathy, mild visual impairment, and central scotomata that has material basis in heterozygous mutation in the PROM1 gene on chromosome 4p15.32.
Identifier: DOID:0070517
Synonyms: MCDR2; retinal macular dystrophy type 2
Parent terms: is a retinal macular dystrophy
Evidence codes: IAGP association of genotype and phenotype

Associated genes (1):
- PROM1 (prominin 1): implicated, IAGP
